# ZNF570 (zinc finger protein 570)

Organism: Homo sapiens
Source: ChEA3 tissue library, adipose
Content: genes co-expressed with the factor in samples of this tissue

Co-expressed genes (300):
RP5-994D16.11, MOGAT3, CYP1A2, ANKS1B, CTSLP2, SYT14, ASB15, CPEB1, AMER3, AC073055.2, ADH6, SKIDA1, ONECUT2, TRIM41, RP11-480O10.2, TOX4, LRRC4C, HEPACAM, FAM110B, ZNF100, RP11-617J18.1, CTD-2369P2.10, IL5RA, RUNX3, CDH7,
RP11-350G24.2, RP11-229P13.2, GCNT4, PPARA, LRRC69, RP11-334E6.2, RP11-503N18.5, KIAA1210, RPS2P45, OCLN, RIPPLY3, RP11-93O17.2, PLCE1, EPPK1, OSBPL6, SLC17A8, SHOX, RP11-473P24.2, FAM234B, LLNLF-187D8.1, CCNI2, ERCC4, MARVELD3, WDR31, PCNX2,
RND2, ZNF527, SPATA17, CELF4, NUDT6, HINFP, HMGN1P14, CEP41, PRRG3, LIPH, PCDHB9, ZNF578, EEF1A1P14, GABBR2, RAD52, PAK3, RP11-628J14.1, CACNG2, GINS4, AC000367.1, PAX1, PRLHR, RAD51C, PDZD7, ZNF284,
GJD2, RPS3AP46, DNMT3A, CNKSR2, NPAS3, SLC3A1, SLITRK5, UBTFL9, PITX1, RP4-569D19.5, CAMK2B, GRM3, NPFFR1, ZNF70, ZNF268, PCDHA5, SLC41A2, MPZL3, ZDHHC2, ZNF66, EYA1, AFMID, GPR35, APOBEC3D, KICS2,
SRCIN1, MS4A10, CNR2, TNFRSF13C, GDPGP1, SLC15A1, SPATA4, PCDHB1, PXMP4, ARID3A, COA6, KPNB1, KXD1, TMPRSS3, KBTBD7, PIGX, STRIP2, RIC3, SYT12, KAT7, SRSF6, PDGFA, RP11-43P5.1, AC091493.1, TBR1,
FANK1, GPR85, PRRT2, BTBD7P1, ZNF414, CD47, RALYL, ANK3, PARD6B, NMD3, HNF1B, AL513523.1, AL513523.2, KCNJ2, PGBD4, COMMD4, BMPR1B, TRIM72, SDC3, SLC35F1, ZNF836, BCDIN3D, TIAL1, SENP2, NCALD,
SCYL3, MYO9A, FGF18, CTD-2062F14.2, CDC42SE1, RSRC1, USP49, DLX6, RBM41, MIMS1, HAUS5, MRPS23, H4C15, RP11-38O23.4, ALG14, RPGRIP1, MYOG, DCLRE1C, NT5DC3, CELF5, ZNF280B, CPNE5, AHDC1, U2AF1L4, INTS6,
PCSK6, METTL2A, MIR1915HG, PIAS2, ZSWIM1, SHISA2, SUZ12P1, PAX5, EGLN3, KCNJ3, MEMO1, TRIM59, WDR36, CFAP157, TFAP2C, TIMM50, KAT8, GBP1P1, ZBTB20, SLX4IP, GPATCH2, B3GAT2, ELAVL3, CHST5, SLC30A7,
PLEKHA3, GRIN2A, TBX5, ZNF286B, KCNMB4, FAM76A, TBC1D7, NTNG1, WDR43, MYO15A, HACE1, ACVR2A, ACSL6, METTL9, ATP1B2, PPM1N, CYCSP35, C16orf54, TNFSF13B, ZNG1E, KCNMB1, STK31, ZNF652, ZNF688, LRRC37A,
FAM110D, SLC14A1, WNT3, RAB12, FBXL17, ZNF333, PPIL6, EMX2, CENPQ, CD226, SYT5, LANCL3, MMACHC, SLC60A2P1, PIGR, EFCAB11, ZNF546, PTGIR, ABHD18, CCR4, BTBD9, VRK3, PPIAL4G, RBM23, MIXL1,
CDKL1, RP11-217O12.1, FGF8, SLC26A4, AMMECR1, DPF3, ZNF678, CACNA1A, RNASEH2B, MYO3B, IFT88, CSMD1, TMEM144, SHROOM1, TTLL5, CEBPZOS, NINL, TRIM38, MMS22L, CARMIL1, MIA2, AIPL1, KSR2, SAMD12, P2RX4,
GPR157, RTEL1P1, SLC25A48, PCDHGA10, KLLN, CCDC144CP, GPR22, GAD2, RAP2C, GAREM1, SNX27, CREG2, RP11-354K4.1, YWHAQP5, XKR6, EFR3B, HDAC9, SFI1, ARL4A, CNGB1, RP11-113I24.1, SCUBE1, LDB3, DDX52, CA13
